Organism: Homo sapiens
Source: Probes & Drugs

Targets (4):
- TOP2B (DNA topoisomerase II beta): modulator
- TOP2A (DNA topoisomerase II alpha): modulator
- CYP2D6 (cytochrome P450 family 2 subfamily D member 6 (gene/pseudogene)): biochemical pActivity 4.32
- TOP1 (DNA topoisomerase I): modulator

Compound: DANIQUIDONE
